# Regulation of MITF-M-dependent genes involved in apoptosis

Organism: Homo sapiens
Source: Harmonizome dataset Reactome Pathways 2024
Set type: pathway
Association: protein-pathway associations from curated pathways
Measurement: association by literature curation

Genes (18):
AGO1 AGO2 AGO3 AGO4 BCL2 BCL2A1 BIRC7 DICER1 HDAC1 HINT1 MITF MOV10 POU3F2 SIN3A TNRC6A TNRC6B TNRC6C TRPM1

Link: https://reactome.org/PathwayBrowser/#/R-HSA-9824594
